Organism: Canis lupus familiaris
Source: Gene Ontology annotations
Aspect: molecular function
Evidence codes: IEA electronic annotation

Genes annotated directly (1):
- ALKBH3 (alkB homolog 3, alpha-ketoglutarate dependent dioxygenase): enables, IEA

GO term: mRNA N1-methyladenosine dioxygenase activity
Catalysis of the oxidative demethylation of N1-methyladenosine RNA, with concomitant decarboxylation of 2-oxoglutarate and releases oxidized methyl group on N1-methyladenosine as formaldehyde.
Identifier: GO:1990930
Parent terms: is a oxidative RNA demethylase activity
